Organism: Homo sapiens
Source: Gene Ontology annotations
Aspect: biological process
Evidence codes: IBA biological aspect of ancestor; IDA direct assay; IEA electronic annotation; ISS sequence or structural similarity

Genes annotated directly (4):
- PDE4B (phosphodiesterase 4B): involved in, ISS (part of regulation of cardiac muscle cell contraction; occurs in regular ventricular cardiac myocyte)
- GNAI2 (G protein subunit alpha i2): involved in, IEA
- CRTC3 (CREB regulated transcription coactivator 3): involved in, IBA
- ATP2B4 (ATPase plasma membrane Ca2+ transporting 4): involved in, IDA (part of negative regulation of the force of heart contraction) PMID:17242280

GO term: negative regulation of adenylate cyclase-activating adrenergic receptor signaling pathway
Any process that stops, prevents, or reduces the frequency, rate or extent of an adenylate cyclase-activating adrenergic receptor protein signaling pathway activity. An adrenergic receptor signaling pathway is the series of molecular signals generated as a consequence of an adrenergic receptor binding to one of its physiological ligands.
Identifier: GO:0071878
Synonyms: negative regulation of adrenergic receptor signaling pathway; negative regulation of adrenergic receptor signalling pathway
Parent terms: is a negative regulation of adenylate cyclase-activating G protein-coupled receptor signaling pathway
Regulates: negatively regulates adenylate cyclase-activating adrenergic receptor signaling pathway
